phosphoglycerate kinase 1 deficiency
Drosophila melanogaster, Alliance of Genome Resources disease annotations

A glucose metabolism disease characterized by impaired ability to break down glucose resulting in the variable presentation of hemolytic anemia, myopathy, and neurologic anomalies that has material basis in hemizygous or homozygous mutation in the PGK1 gene on chromosome Xq21.1.

Identifier: DOID:0111933
Synonyms: glycogenosis due to phosphoglycerate kinase 1 deficiency; glycogen storage disease due to phosphoglycerate kinase 1 deficiency; GSD due to phosphoglycerate kinase 1 deficiency; PGK1 deficiency; PGK deficiency; phosphoglycerate kinase 1 deficiency with levo-dopa-responsive parkinsonism
Parent terms: is a X-linked recessive disease; is a glucose metabolism disease
Evidence codes: IEA electronic annotation

Associated genes (2):
- CG9961 (uncharacterized protein): implicated via orthology, IEA based on PGK1 (Hsa)
- Pgk (Phosphoglycerate kinase): implicated via orthology, IEA based on PGK1 (Hsa)
